SLC38A5 (Homo sapiens): relations recorded in curated interaction databases

SLC38A5 interacts with ARMC6 (BioGRID) [PMID 33961781]; ATP2A3 (BioGRID) [PMID 33961781]; C17orf49 (BioGRID) [PMID 26496610]; CACNG7 (BioGRID) [PMID 33961781]; CD27 (BioGRID) [PMID 33961781]; CLEC2D (BioGRID) [PMID 33961781]; ENTPD2 (BioGRID) [PMID 33961781]; HLA-B (BioGRID) [PMID 33961781]; IL27RA (BioGRID) [PMID 33961781]; KLRB1 (BioGRID) [PMID 33961781]; LGALS12 (BioGRID) [PMID 33961781]; LGALS3 (BioGRID) [PMID 33961781]; LGALS9 (BioGRID) [PMID 33961781]; PRKAR1A (BioGRID) [PMID 22939629]; RAB5C (IntAct/BioGRID) [PMID 26496610]; RAC1 (BioGRID) [PMID 31871319]; RAC3 (BioGRID) [PMID 31871319]; RHOA (BioGRID) [PMID 31871319]; RHOB (BioGRID) [PMID 31871319]; RHOD (BioGRID) [PMID 31871319]; RHOF (BioGRID) [PMID 31871319]; RHOG (BioGRID) [PMID 31871319]; RHOJ (BioGRID) [PMID 31871319]; SPPL2B (BioGRID) [PMID 33961781]; TGOLN2 (BioGRID) [PMID 35696571].
SLC38A5 interacts with TMEM63B (IntAct/BioGRID) [PMID 26496610]; TNFRSF10C (BioGRID) [PMID 33961781]; TSPAN15 (BioGRID) [PMID 33961781]; UBC (BioGRID) [PMID 28190767]; VAMP5 (BioGRID) [PMID 33961781]; YIPF5 (IntAct/BioGRID) [PMID 26496610].